# extrinsic component of presynaptic membrane

Organism: Mus musculus
Source: Gene Ontology annotations
Aspect: cellular component
Evidence codes: IBA biological aspect of ancestor; IDA direct assay; IMP mutant phenotype; ISO sequence orthology

The component of the presynaptic membrane consisting of gene products and protein complexes that are loosely bound to one of its surfaces, but not integrated into the hydrophobic region.

Genes annotated directly (8):
- C1qa (complement component 1, q subcomponent, alpha polypeptide): is active in, IDA (part of glutamatergic synapse; part of hippocampal formation) PMID:23946404
- C1qb (complement component 1, q subcomponent, beta polypeptide): is active in, IDA (part of glutamatergic synapse; part of hippocampal formation) PMID:23946404; IBA
- C1qc (complement component 1, q subcomponent, C chain): is active in, IDA (part of glutamatergic synapse; part of hippocampal formation) PMID:23946404; IBA
- Ctnna2 (catenin alpha 2): is active in, IDA (part of hippocampal mossy fiber to CA3 synapse) PMID:8909549; IDA (part of parallel fiber to Purkinje cell synapse) PMID:8909549; IDA (part of cerebral cortex) PMID:8909549; IDA (part of cerebellum) PMID:8909549
- Cyth1 (cytohesin 1): is active in, ISO
- Snap25 (synaptosomal-associated protein 25): is active in, ISO
- Stxbp1 (syntaxin binding protein 1): is active in, IDA (part of hippocampal formation) PMID:24590174; IMP (part of hippocampal formation) PMID:24590174 | located in, IDA (part of cerebral cortex neuron; part of axon) PMID:18703708
- Stxbp5 (syntaxin binding protein 5 (tomosyn)): is active in, ISO

Further genes annotated to more specific terms (10):
Snap91, Picalm, Ap2m1, Rims1, Ap2s1, Phb1, Dgki, Ap2b1, Ctbp1, Dnajc6

Identifier: GO:0098888
Synonyms: extrinsic component of presynaptic plasma membrane
Parent terms: is a extrinsic component of synaptic membrane; part of presynaptic membrane
Child terms with annotated genes: extrinsic component of presynaptic active zone membrane (3); extrinsic component of presynaptic endocytic zone membrane (7)
